arterial calcification of infancy
Mus musculus, Rat Genome Database disease ontology annotations

A vascular disease that is characterized by generalized calcification of the arterial internal elastic lamina, leading to rupture of the lamina and occlusive changes in the tunica intima with stenosis and decreased elasticity of the vessel wall.

Identifier: DOID:0050644
Synonyms: GACI; generalized arterial calcification in infancy; generalized arterial calcification, of infancy; idiopathic infantile arterial calcification; IIAC; infantile arteriosclerosis
Parent terms: is a artery disease; is a Vascular Calcification
Child terms with annotated genes: Generalized Arterial Calcification of Infancy, 2 (1); Generalized Arterial Calcification of Infancy, 1 (1)
Evidence codes: IAGP association of genotype and phenotype; IMP mutant phenotype; ISO sequence orthology

Genes annotated directly (2):
- Abcc6 (ATP-binding cassette, sub-family C member 6): ISO from CTD PMID:25758222
- Enpp1 (ectonucleotide pyrophosphatase/phosphodiesterase 1): IAGP from MouseDO; IMP PMID:23798568; ISO from CTD; 4 more
